# UGGUGGA

Organism: Arabidopsis thaliana
Source: miEAA, miRBase Seed family mature

microRNAs (1):
ath-miR5665
